Transcription factor: SP5 (Sp5 transcription factor)
Species: Homo sapiens
Database: ChEA3 tissue library, circulatory
Content: genes co-expressed with the factor in samples of this tissue

Co-expressed genes (300):
GREP1 RARRES2P6 KHDC1L MT1JP KIAA0319 SEPTIN14P12 ZBED2 RASGEF1C ZBED10P CD70 LSR CIB2 UGT2B7 PKP3 TP73 RP1-34B20.4 MNX1 CDC42BPG TERT UCN2 FBXO2 CNFN CATSPERQ AP1M2 CSPG5
MANEAL HMSD DNAI1 ARHGEF16 GRIN2C S100A2 FAM222A USP43 CAPSL LRTM2 LARGE2 BEGAIN TRIML1 TINAG PAX2 TUBB8B NOTUM LRRN4 RPS6KA1 CA10 MAD2L2 RECQL4 AC007325.4 AKR7A3 DDX27
CLPSL2 ZIC2 CYP4F29P KRT8 C1QL4 KRT32 KCNK7 RBM11 ADGRB1 CLDN9 NRG2 RP11-109N23.6 CATSPERZ MTG2 STRA13 CCNO GNG13 DDR1 PDZK1IP1 CHMP1A NEUROG2 MAPK8IP2 GPR3 KRTAP2-4 CDT1
VSTM1 LY6K TTC9B TRAIP NBEAP3 COCH TMEM52 SLC48A1 E2F1 NELFCD H2AB3 ADRM1 PKMYT1 MYBL2 C1QL1 GPRIN1 PHF21B CYC1 RAB19 FAM25A NSUN5 NMD3P1 GALR2 KIF2C KREMEN2
E2F2 RRP1 CLYBL PDZD4 HENMT1 HUS1B TMEM89 ZNF593 NCAPH2 KISS1R OTX1 KLHDC4 SPINT2 DBNDD2 ACTR5 GPRC5D PRSS22 ATXN7L2 RP11-501C14.7 C19orf33 MT1E BCL2L12 SYS1-DBNDD2 XK GJB3
RP4-800M22.1 ATAD3B WDR62 ENO1 FAM241B NETO1 CITED4 ADM5 BRD9 SPDEF KCTD14 AC254788.1 FAHD2B KRT16 GALNT14 RIPK4 F12 FAM209A RHEBL1 MATN4 FAM156B RHOF PDF IL22RA1 CAMSAP3
CFAP144 RAP1GAP KIRREL2 PRKAB1 EPHA6 TUBB8P7 BRSK2 FBXL16 NUDT1 HOXD11 NOC2L CLPTM1L RNPS1 CELSR2 PQBP1 CFAP73 WFDC2 RBFA ZNF408 GPATCH3 HOXC13 TMEM191B ARHGAP33 H2AX HSD17B10
GNMT ROPN1L UBE2S DRC10 POU5F1 CDK5RAP1 LRFN1 BOP1 RP11-392E22.9 SYT8 TRIM7 TOMM40 ACY3 NUP210 DHDH MT2A RP13-644M16.1 RRP9 TBC1D3H INSM2 TSEN54 CCNE1 ATAD3A ACD CDCA5
TTC23L ELFN1 SUV39H1 C19orf48P DDX11 ENDOU DLX1 RP13-685P2.7 TIMM17B PPFIA3 TIGD3 PDRG1 MCIDAS IDH3B GSS LHX1 SPATA33 RTN4R FRG2JP APOBEC3B MRGBP NCOR1P1 RHOV SSTR5 AC016292.3
HNF1B FAM81A CTSV HMCES AC090945.1 ENTPD2 OVOL2 DDN PRR22 SYP FAM43B LRRC61 RIMS3 C1orf159 PROC ASPNAT HSPBP1 TRMT61A ACOT1 GLTPD2 EBI3 BAIAP2L1 PFN1 HESX1 SNX8
PAQR4 HOXB9 ITPKA RP1-228P16.1 CLUH SLCO4A1 RCE1 KRT83 SMYD5 UBE2FP1 LBX1 PRPF6 MVD WRAP53 SPDYE17 RP13-726E6.2 SLC66A1 FRMD8 NOP2 PPP1R16A DNAAF3 DUSP9 LAGE3 SMIM45 MIIP
GPKOW DISP3 TSPAN33 EGR4 HSD11B2 PIMREG ABCC6P2 RP11-551L14.8 ENTR1 B4GALNT1 UBE2C PEMT NSUN2 TEDC2 DMKN CNIH2 RP11-392E22.5 LA16C-60H5.7 KPTN STK32C CYP4F33P MT1F CYP27B1 FOXRED1 SNRPB
